Organism: Homo sapiens
Source: Harmonizome dataset GO Molecular Function Annotations 2023
Set type: molecular function
Association: gene-molecular function associations from curated gene annotations
Measurement: association by literature curation

Genes (61):
- CLCN6 (Cl-/H+ antiporter 6)
- SLC35C1 (solute carrier family 35 member C1)
- SLC16A7 (solute carrier family 16 member 7)
- SLC16A2 (solute carrier family 16 member 2)
- SLC5A12 (solute carrier family 5 member 12)
- SLC22A11 (solute carrier family 22 member 11)
- SLC25A10 (solute carrier family 25 member 10)
- SLC4A4 (solute carrier family 4 member 4)
- SLC35E4 (solute carrier family 35 member E4)
- MCU (mitochondrial calcium uniporter)
- SLC25A16 (solute carrier family 25 member 16)
- SLC35E3 (solute carrier family 35 member E3)
- ANKH (ANKH inorganic pyrophosphate transport regulator)
- SLC2A10 (solute carrier family 2 member 10)
- SLCO5A1 (solute carrier organic anion transporter family member 5A1)
- SLCO6A1 (solute carrier organic anion transporter family member 6A1)
- SLCO1B7 (solute carrier organic anion transporter family member 1B7 (putative))
- SLC16A10 (solute carrier family 16 member 10)
- SLC35D1 (solute carrier family 35 member D1)
- SLC35D2 (solute carrier family 35 member D2)
- SLC7A9 (solute carrier family 7 member 9)
- CLCN4 (Cl-/H+ antiporter 4)
- SLC46A2 (solute carrier family 46 member 2)
- SLC7A8 (solute carrier family 7 member 8)
- SLC25A15 (solute carrier family 25 member 15)
- SLCO4A1 (solute carrier organic anion transporter family member 4A1)
- CLCN5 (Cl-/H+ antiporter 5)
- SLC22A6 (solute carrier family 22 member 6)
- SLCO1B3 (solute carrier organic anion transporter family member 1B3)
- SLC16A12 (solute carrier family 16 member 12)
- SLC17A4 (solute carrier family 17 member 4)
- SLC20A2 (solute carrier family 20 member 2)
- SLCO1B1 (solute carrier organic anion transporter family member 1B1)
- SLC22A7 (solute carrier family 22 member 7)
- SLCO4C1 (solute carrier organic anion transporter family member 4C1)
- SLC1A5 (solute carrier family 1 member 5)
- SLC25A11 (solute carrier family 25 member 11)
- SLCO2A1 (solute carrier organic anion transporter family member 2A1)
- SLC20A1 (solute carrier family 20 member 1)
- SLCO1A2 (solute carrier organic anion transporter family member 1A2)
- SLC22A4 (solute carrier family 22 member 4)
- SLC2A12 (solute carrier family 2 member 12)
- SLC35D3 (solute carrier family 35 member D3)
- SLCO3A1 (solute carrier organic anion transporter family member 3A1)
- SLC35D4 (solute carrier family 35 member D4)
- SLC35A1 (solute carrier family 35 member A1)
- SLC22A9 (solute carrier family 22 member 9)
- SLCO2B1 (solute carrier organic anion transporter family member 2B1)
- SLC25A3 (solute carrier family 25 member 3)
- CLCN3 (Cl-/H+ antiporter 3)
- SLC35E2A (solute carrier family 35 member E2A (pseudogene))
- SLCO1C1 (solute carrier organic anion transporter family member 1C1)
- SLC47A1 (solute carrier family 47 member 1)
- SLC19A1 (solute carrier family 19 member 1)
- SLC47A2 (solute carrier family 47 member 2)
- SLC35H1 (solute carrier family 35 member H1)
- SLC35E2B (solute carrier family 35 member E2B)
- UCP2 (uncoupling protein 2)
- SLC7A5 (solute carrier family 7 member 5)
- SLC35E1 (solute carrier family 35 member E1)
- SLC46A1 (solute carrier family 46 member 1)

Set: secondary active transmembrane transporter activity
Catalysis of the transfer of a solute from one side of a membrane to the other, up its concentration gradient. The transporter binds the solute and undergoes a series of conformational changes. Transport works equally well in either direction and is driven by a chemiosmotic source of energy, not direct ATP coupling. Chemiosmotic sources of energy include uniport, symport or antiport. (Gene Ontology, GO_0015291)
Link: http://amigo.geneontology.org/amigo/term/GO:0015291
